# glucosinolate transport

Organism: Arabidopsis thaliana
Source: Gene Ontology annotations
Aspect: biological process
Evidence codes: IDA direct assay; IMP mutant phenotype

The directed movement of a glucosinolate into, out of or within a cell, or between cells, by means of some agent such as a transporter or pore.

Genes annotated directly (6):
- UMAMIT30 (nodulin MtN21 /EamA-like transporter family protein): involved in, IDA PMID:37076627
- GTR2 (Major facilitator superfamily protein): acts upstream of or within, IDA PMID:22864417 | involved in, IDA PMID:36674437
- GTR1 (Major facilitator superfamily protein): acts upstream of or within, IDA PMID:22864417 | involved in, IDA PMID:36674437
- UMAMIT29 (nodulin MtN21 /EamA-like transporter family protein): involved in, IDA PMID:37076627; IMP PMID:38177662
- NRT1.9 (Major facilitator superfamily protein): involved in, IDA PMID:36674437
- UMAMIT31 (nodulin MtN21 /EamA-like transporter family protein): involved in, IDA PMID:37076627

Identifier: GO:1901349
Parent terms: is a nitrogen compound transport; is a sulfur compound transport; is a carbohydrate derivative transport
Child terms with annotated genes: phloem glucosinolate loading (2)
